Organism: Rattus norvegicus
Source: Gene Ontology annotations
Aspect: biological process
Evidence codes: ISO sequence orthology

Genes annotated directly (3):
- Dspp (dentin sialophosphoprotein): acts upstream of or within, ISO
- Pbxip1 (PBX homeobox interacting protein 1): acts upstream of or within, ISO
- Zfp469 (zinc finger protein 469): acts upstream of or within, ISO

GO term: gene expression involved in extracellular matrix organization
Any gene expression that is involved in extracellular matrix organization. Gene expression includes both transcription to produce an RNA transcript, and the translation of that mRNA into protein. Protein maturation is included in gene expression when required to form an active form of a product from an inactive precursor form.
Identifier: GO:1901148
Synonyms: expression of extracellular matrix proteins
Parent terms: is a gene expression; part of extracellular matrix organization
